Organism: Homo sapiens
Source: Harmonizome dataset GO Biological Process Annotations 2023
Set type: biological process
Association: gene-biological process associations from curated gene annotations
Measurement: association by literature curation

Genes (92):
- ADD1 (adducin 1)
- ADD2 (adducin 2)
- AKTIP (AKT interacting protein)
- AMFR (autocrine motility factor receptor)
- APOE (apolipoprotein E)
- APP (amyloid beta precursor protein)
- B2M (beta-2-microglobulin)
- BAMBI (BMP and activin membrane bound inhibitor)
- BLK (BLK proto-oncogene, Src family tyrosine kinase)
- BMP2 (bone morphogenetic protein 2)
- BMP4 (bone morphogenetic protein 4)
- CAPRIN2 (caprin family member 2)
- CAV1 (caveolin 1)
- CDT1 (chromatin licensing and DNA replication factor 1)
- CEBPG (CCAAT enhancer binding protein gamma)
- CLDN5 (claudin 5)
- CLIC2 (CLIC family member 2)
- CLN5 (CLN5 lysosomal BMP synthase)
- CSF3 (colony stimulating factor 3)
- DACT1 (dishevelled binding antagonist of beta catenin 1)
- DDX11 (DEAD/H-box helicase 11)
- DERL1 (derlin 1)
- DHX9 (DExH-box helicase 9)
- DPH3 (diphthamide biosynthesis 3)
- DTX3L (deltex E3 ubiquitin ligase 3L)
- EDF1 (endothelial differentiation related factor 1)
- EGF (epidermal growth factor)
- EPB41 (erythrocyte membrane protein band 4.1)
- FKBP1A (FKBP prolyl isomerase 1A)
- FLOT1 (flotillin 1)
- FOXC1 (forkhead box C1)
- GMNN (geminin DNA replication inhibitor)
- GPSM1 (G protein signaling modulator 1)
- GSK3B (glycogen synthase kinase 3 beta)
- HES1 (hes family bHLH transcription factor 1)
- HFE (homeostatic iron regulator)
- HIP1R (huntingtin interacting protein 1 related)
- HIPK2 (homeodomain interacting protein kinase 2)
- HMBOX1 (homeobox containing 1)
- HMGB1 (high mobility group box 1)
- HMGB2 (high mobility group box 2)
- IDE (insulin degrading enzyme)
- IGF1 (insulin like growth factor 1)
- KDM4D (lysine demethylase 4D)
- LRP1 (LDL receptor related protein 1)
- LRRK2 (leucine rich repeat kinase 2)
- MARK3 (microtubule affinity regulating kinase 3)
- MED9 (mediator complex subunit 9)
- MET (MET proto-oncogene, receptor tyrosine kinase)
- MMP8 (matrix metallopeptidase 8)
- MMP9 (matrix metallopeptidase 9)
- NCBP1 (nuclear cap binding protein subunit 1)
- NGF (nerve growth factor)
- NMD3 (NMD3 ribosome export adaptor)
- NME1 (NME/NM23 nucleoside diphosphate kinase 1)
- NVL (nuclear VCP like)
- PARP9 (poly(ADP-ribose) polymerase family member 9)
- PIN1 (peptidylprolyl cis/trans isomerase, NIMA-interacting 1)
- PKD1 (polycystin 1, transient receptor potential channel interacting)
- PLAUR (plasminogen activator, urokinase receptor)
- PON1 (paraoxonase 1)
- PPARG (peroxisome proliferator activated receptor gamma)
- PRKN (parkin RBR E3 ubiquitin protein ligase)
- PSEN1 (presenilin 1)
- PYHIN1 (pyrin and HIN domain family member 1)
- RALB (RAS like proto-oncogene B)
- RAN (RAN, member RAS oncogene family)
- RAPGEF2 (Rap guanine nucleotide exchange factor 2)
- RARA (retinoic acid receptor alpha)
- RIPK2 (receptor interacting serine/threonine kinase 2)
- RPL11 (ribosomal protein L11)
- SIRT2 (sirtuin 2)
- SKI (SKI proto-oncogene)
- SPPL3 (signal peptide peptidase like 3)
- STING1 (stimulator of interferon response cGAMP interactor 1)
- STK3 (serine/threonine kinase 3)
- STK4 (serine/threonine kinase 4)
- STMN1 (stathmin 1)
- SUB1 (SUB1 regulator of transcription)
- SUMO4 (small ubiquitin like modifier 4)
- TAF1 (TATA-box binding protein associated factor 1)
- TCF7L2 (transcription factor 7 like 2)
- TERT (telomerase reverse transcriptase)
- TIAM1 (TIAM Rac1 associated GEF 1)
- TRIB3 (tribbles pseudokinase 3)
- TRIM21 (tripartite motif containing 21)
- TXN (thioredoxin)
- USP33 (ubiquitin specific peptidase 33)
- USP9X (ubiquitin specific peptidase 9 X-linked)
- VTN (vitronectin)
- WNT3A (Wnt family member 3A)
- ZNF618 (zinc finger protein 618)

Set: positive regulation of binding
Any process that activates or increases the rate or extent of binding, the selective interaction of a molecule with one or more specific sites on another molecule. (Gene Ontology, GO_0051099)
Link: http://amigo.geneontology.org/amigo/term/GO_0051099
